# apoptotic process in bone marrow cell

Organism: Mus musculus
Source: Gene Ontology annotations
Aspect: biological process
Evidence codes: IMP mutant phenotype

The apoptotic process in cells in the bone marrow.

Genes annotated directly (1):
- Bcl2l1 (BCL2-like 1): acts upstream of or within, IMP PMID:10618441

Identifier: GO:0071839
Synonyms: bone marrow cell apoptosis; bone marrow cell programmed cell death by apoptosis; killing of bone marrow cells; programmed cell death of bone marrow cells by apoptosis; programmed cell death, bone marrow cells
Parent terms: is a apoptotic process
